Relations of Homo sapiens MRPS18A in curated interaction databases, through Pathway Commons

MRPS18A interacts with ABT1 (BioGRID) [PMID 33961781]; APOBEC3D (BioGRID) [PMID 33961781]; APP (BioGRID) [PMID 21244100, 21832049]; ATAD3A (IntAct) [PMID 22453275]; AUH (BioGRID) [PMID 32877691]; AURKAIP1 (IntAct/BioGRID) [PMID 29568061, 32737313]; BTRC (BioGRID) [PMID 25900982]; C1QBP (BioGRID) [PMID 32877691]; CFTR (IntAct) [PMID 36012204]; CHCHD1 (IntAct) [PMID 32737313]; CS (BioGRID) [PMID 32877691]; CYLD (BioGRID) [PMID 27591049]; DAP3 (IntAct) [PMID 32737313]; DDX28 (BioGRID) [PMID 32877691]; FAHD1 (BioGRID) [PMID 33961781]; FASTKD2 (BioGRID) [PMID 33961781]; FASTKD5 (BioGRID) [PMID 32877691]; FBXW11 (IntAct/BioGRID) [PMID 25900982, 28514442, 33961781]; FOXL2 (IntAct/BioGRID) [PMID 25609649]; FZR1 (BioGRID) [PMID 33306668]; GADD45GIP1 (IntAct/BioGRID) [PMID 25278503, 28892042, 32737313, 33961781]; GATD3 (BioGRID) [PMID 32877691]; GFM1 (IntAct/BioGRID) [PMID 32737313, 32877691]; H1-6 (IntAct/BioGRID) [PMID 24981860]; H1-7 (BioGRID) [PMID 33961781].
MRPS18A interacts with HNRNPA1 (IntAct/BioGRID) [PMID 26186194, 28514442]; HSPA8 (BioGRID) [PMID 32687490]; JUN (IntAct) [PMID 25609649]; KLF15 (IntAct/BioGRID) [PMID 35140242]; LARP7 (BioGRID) [PMID 29845934]; LIN28A (BioGRID) [PMID 33961781]; LRPPRC (BioGRID) [PMID 32877691]; LRRC1 (BioGRID) [PMID 33961781]; LRRK2 (IntAct) [PMID 31046837]; MALSU1 (IntAct/BioGRID) [PMID 28892042, 33961781]; MDH2 (BioGRID) [PMID 32877691]; METTL15 (BioGRID) [PMID 32877691]; METTL17 (BioGRID) [PMID 32877691]; MGST3 (IntAct) [PMID 29568061]; MIEF1 (IntAct) [PMID 28892042]; MRM1 (BioGRID) [PMID 29568061]; MRPL1 (IntAct/BioGRID) [PMID 26496610]; MRPL10 (IntAct/BioGRID) [PMID 25278503, 28514442, 28892042, 32737313, 33961781]; MRPL11 (IntAct/BioGRID) [PMID 25278503, 28892042, 32737313, 32877691]; MRPL12 (IntAct/BioGRID) [PMID 32737313, 33961781]; MRPL13 (IntAct/BioGRID) [PMID 25278503, 28892042, 32737313, 33961781]; MRPL14 (IntAct) [PMID 25278503, 28892042, 32737313]; MRPL15 (IntAct/BioGRID) [PMID 24981860, 25278503, 28892042, 32737313, 33961781]; MRPL16 (IntAct/BioGRID) [PMID 25278503, 28892042, 32737313, 33961781]; MRPL17 (IntAct/BioGRID) [PMID 24981860, 25278503, 28892042, 32737313].
MRPS18A interacts with MRPL18 (IntAct/BioGRID) [PMID 24981860, 25278503, 28892042, 33961781]; MRPL19 (IntAct/BioGRID) [PMID 24981860, 25278503, 28892042, 32737313]; MRPL2 (IntAct/BioGRID) [PMID 25278503, 28892042, 32737313, 33961781]; MRPL20 (IntAct/BioGRID) [PMID 25278503, 28892042, 32737313, 33961781]; MRPL21 (IntAct/BioGRID) [PMID 24981860, 25278503, 28892042, 32737313]; MRPL22 (IntAct) [PMID 25278503, 28892042]; MRPL23 (IntAct/BioGRID) [PMID 25278503, 28892042, 32737313, 33961781]; MRPL24 (IntAct/BioGRID) [PMID 25278503, 28892042, 32737313, 33961781]; MRPL27 (IntAct/BioGRID) [PMID 24981860, 25278503, 28892042, 32737313, 33961781]; MRPL28 (IntAct/BioGRID) [PMID 25278503, 26186194, 28514442, 28892042, 32737313, 33961781]; MRPL3 (IntAct) [PMID 25278503, 28892042, 32737313]; MRPL30 (IntAct/BioGRID) [PMID 24981860, 25278503, 28892042, 32737313, 33961781]; MRPL32 (IntAct/BioGRID) [PMID 25278503, 28892042, 32737313, 33961781]; MRPL33 (IntAct/BioGRID) [PMID 25278503, 28892042, 32737313, 33961781]; MRPL34 (IntAct) [PMID 25278503, 28892042, 32737313]; MRPL35 (IntAct/BioGRID) [PMID 25278503, 28514442, 28892042, 32737313, 33961781]; MRPL36 (IntAct) [PMID 25278503, 28892042, 32737313]; MRPL37 (IntAct/BioGRID) [PMID 25278503, 28892042, 32737313, 33961781]; MRPL38 (IntAct/BioGRID) [PMID 24981860, 25278503, 28892042, 32737313, 33961781]; MRPL39 (IntAct/BioGRID) [PMID 24981860, 25278503, 26186194, 28514442, 28892042, 32737313 and 1 more]; MRPL4 (IntAct/BioGRID) [PMID 24981860, 25278503, 26186194, 28514442, 28892042, 32737313 and 1 more]; MRPL40 (IntAct/BioGRID) [PMID 25278503, 28892042, 32737313, 33961781]; MRPL41 (IntAct/BioGRID) [PMID 25278503, 28514442, 28892042, 32737313, 33961781]; MRPL42 (IntAct/BioGRID) [PMID 25278503, 28514442, 28892042, 32737313, 33961781]; MRPL43 (IntAct) [PMID 25278503, 28892042, 32737313].
MRPS18A interacts with MRPL44 (IntAct/BioGRID) [PMID 24981860, 25278503, 28892042, 32737313]; MRPL45 (IntAct/BioGRID) [PMID 24981860, 25278503, 28892042, 32737313]; MRPL46 (IntAct/BioGRID) [PMID 25278503, 28892042, 32737313, 33961781]; MRPL47 (IntAct/BioGRID) [PMID 25278503, 26186194, 28514442, 28892042, 32737313, 33961781]; MRPL48 (IntAct) [PMID 25278503, 28892042, 32737313]; MRPL49 (IntAct/BioGRID) [PMID 24981860, 25278503, 28892042, 32737313]; MRPL50 (IntAct/BioGRID) [PMID 24981860, 25278503, 26496610, 28514442, 28892042, 32737313 and 1 more]; MRPL51 (IntAct/BioGRID) [PMID 25278503, 28892042, 32737313, 33961781]; MRPL52 (IntAct/BioGRID) [PMID 25278503, 28892042, 33961781]; MRPL53 (IntAct/BioGRID) [PMID 25278503, 28892042, 32737313, 33961781]; MRPL54 (IntAct) [PMID 28892042, 32737313]; MRPL55 (IntAct/BioGRID) [PMID 28892042, 32737313, 33961781]; MRPL57 (IntAct/BioGRID) [PMID 25278503, 28892042, 32737313, 33961781]; MRPL58 (IntAct/BioGRID) [PMID 20186120, 25278503, 28892042, 32737313, 32877691]; MRPL9 (IntAct/BioGRID) [PMID 24981860, 25278503, 26496610, 28892042, 32737313, 33961781]; MRPS10 (IntAct) [PMID 32737313]; MRPS11 (IntAct) [PMID 32737313]; MRPS12 (IntAct/BioGRID) [PMID 32737313, 32877691]; MRPS14 (IntAct) [PMID 32737313]; MRPS15 (IntAct) [PMID 32737313]; MRPS16 (IntAct) [PMID 32737313]; MRPS17 (IntAct) [PMID 32737313]; MRPS18B (IntAct) [PMID 32737313]; MRPS18C (IntAct) [PMID 32737313]; MRPS2 (IntAct) [PMID 32737313].
MRPS18A interacts with MRPS21 (IntAct) [PMID 32737313]; MRPS22 (IntAct) [PMID 32737313]; MRPS23 (IntAct) [PMID 32737313]; MRPS24 (IntAct) [PMID 32737313]; MRPS25 (IntAct) [PMID 32737313]; MRPS26 (IntAct) [PMID 32737313]; MRPS27 (IntAct) [PMID 32737313]; MRPS28 (IntAct) [PMID 32737313]; MRPS30 (IntAct/BioGRID) [PMID 25278503, 26186194, 28514442, 28892042, 32737313, 33961781]; MRPS31 (IntAct) [PMID 32737313]; MRPS33 (IntAct) [PMID 32737313]; MRPS34 (IntAct) [PMID 32737313]; MRPS35 (IntAct) [PMID 32737313]; MRPS5 (IntAct) [PMID 32737313]; MRPS6 (IntAct) [PMID 32737313]; MRPS7 (IntAct) [PMID 32737313]; MRPS9 (IntAct) [PMID 32737313]; MTERF3 (BioGRID) [PMID 32877691, 33961781]; MTIF2 (BioGRID) [PMID 32877691]; MTIF3 (BioGRID) [PMID 32877691]; MTRES1 (BioGRID) [PMID 32877691]; MTRF1 (BioGRID) [PMID 32877691]; MTRF1L (BioGRID) [PMID 32877691]; MTRFR (BioGRID) [PMID 32877691]; MYC (BioGRID) [PMID 35013218].
MRPS18A interacts with MYCN (BioGRID) [PMID 35013218]; NDUFAB1 (IntAct) [PMID 28892042]; NEIL1 (BioGRID) [PMID 33961781]; NFX1 (BioGRID) [PMID 31059266]; NGRN (BioGRID) [PMID 32877691, 33961781]; NIPSNAP1 (IntAct/BioGRID) [PMID 26496610]; NOL12 (BioGRID) [PMID 26186194]; PCBP1 (BioGRID) [PMID 27684187]; PDK1 (IntAct/BioGRID) [PMID 29568061]; PLEKHA4 (BioGRID) [PMID 31091453]; PMPCA (BioGRID) [PMID 32877691]; PMPCB (BioGRID) [PMID 32877691]; PRKCI (IntAct/BioGRID) [PMID 31980649]; PRKN (BioGRID) [PMID 35256949]; PRR3 (BioGRID) [PMID 33961781]; PTCD1 (BioGRID) [PMID 33961781]; PTCD3 (IntAct) [PMID 32737313]; RBM47 (BioGRID) [PMID 33961781]; RBMS2 (BioGRID) [PMID 33961781]; RBMS3 (BioGRID) [PMID 26186194, 33961781]; RHOG (BioGRID) [PMID 31871319]; RPL10 (BioGRID) [PMID 33961781]; RPL13 (BioGRID) [PMID 26186194, 33961781]; RPL13A (BioGRID) [PMID 33961781]; RPL17 (BioGRID) [PMID 33961781].
MRPS18A interacts with RPL23A (BioGRID) [PMID 33961781]; RPL27A (BioGRID) [PMID 33961781]; RPL3 (BioGRID) [PMID 33961781]; RPL35 (BioGRID) [PMID 33961781]; RPL37 (BioGRID) [PMID 33961781]; RPL6 (IntAct/BioGRID) [PMID 26186194, 28514442]; RPS8 (BioGRID) [PMID 33961781]; RPUSD4 (BioGRID) [PMID 32877691]; SH3GL3 (IntAct/BioGRID) [PMID 31980649]; SNRNP70 (BioGRID) [PMID 29802200]; SRSF3 (BioGRID) [PMID 33961781]; SRSF7 (BioGRID) [PMID 33961781]; SSBP1 (BioGRID) [PMID 32877691]; TACO1 (BioGRID) [PMID 32877691]; TBRG4 (BioGRID) [PMID 32877691]; TMEM70 (BioGRID) [PMID 32877691]; TRIM25 (BioGRID) [PMID 29117863]; TRIM67 (BioGRID) [PMID 36215168]; TRMT61B (IntAct/BioGRID) [PMID 29568061]; TRUB2 (BioGRID) [PMID 32877691, 33961781]; TSFM (BioGRID) [PMID 32877691]; TUFM (BioGRID) [PMID 32877691]; YARS2 (BioGRID) [PMID 33961781]; YBX1 (BioGRID) [PMID 33961781]; YBX2 (BioGRID) [PMID 33961781].
MRPS18A interacts with ZNF22 (BioGRID) [PMID 26186194]; ZNF317 (IntAct/BioGRID) [PMID 26186194, 28514442]; ZNF346 (BioGRID) [PMID 33961781].
MRPS18A is in a complex with DAP3 (CORUM) [PMID 14681386]; GADD45GIP1 (IntAct) [PMID 14681455, 25838379, 26789594, 27023846]; KGD4 (CORUM) [PMID 14681386]; LACTB (CORUM) [PMID 14681386]; MRPL1 (IntAct/CORUM) [PMID 14681386, 14681455, 25838379, 26789594, 27023846]; MRPL10 (IntAct/CORUM) [PMID 14681386, 14681455, 25838379, 26789594, 27023846]; MRPL11 (IntAct/CORUM) [PMID 14681386, 14681455, 25838379, 26789594, 27023846]; MRPL12 (IntAct/CORUM) [PMID 14681386, 14681455, 25838379, 26789594, 27023846]; MRPL13 (IntAct/CORUM) [PMID 14681386, 14681455, 25838379, 26789594, 27023846]; MRPL14 (IntAct/CORUM) [PMID 14681386, 14681455, 25838379, 26789594, 27023846]; MRPL15 (IntAct/CORUM) [PMID 14681386, 14681455, 25838379, 26789594, 27023846]; MRPL16 (IntAct/CORUM) [PMID 14681386, 14681455, 25838379, 26789594, 27023846]; MRPL17 (IntAct/CORUM) [PMID 14681386, 14681455, 25838379, 26789594, 27023846]; MRPL18 (IntAct/CORUM) [PMID 14681386, 14681455, 25838379, 26789594, 27023846]; MRPL19 (IntAct/CORUM) [PMID 14681386, 14681455, 25838379, 26789594, 27023846]; MRPL2 (IntAct/CORUM) [PMID 14681386, 14681455, 25838379, 26789594, 27023846]; MRPL20 (IntAct/CORUM) [PMID 14681386, 14681455, 25838379, 26789594, 27023846]; MRPL21 (IntAct/CORUM) [PMID 14681386, 14681455, 25838379, 26789594, 27023846]; MRPL22 (IntAct/CORUM) [PMID 14681386, 14681455, 25838379, 26789594, 27023846]; MRPL23 (IntAct/CORUM) [PMID 14681386, 14681455, 25838379, 26789594, 27023846]; MRPL24 (IntAct/CORUM) [PMID 14681386, 14681455, 25838379, 26789594, 27023846]; MRPL27 (IntAct/CORUM) [PMID 14681386, 14681455, 25838379, 26789594, 27023846]; MRPL28 (IntAct/CORUM) [PMID 14681386, 14681455, 25838379, 26789594, 27023846]; MRPL3 (IntAct/CORUM) [PMID 14681386, 14681455, 25838379, 26789594, 27023846]; MRPL30 (IntAct/CORUM) [PMID 14681386, 14681455, 25838379, 26789594, 27023846].
MRPS18A is in a complex with MRPL32 (IntAct/CORUM) [PMID 14681386, 14681455, 25838379, 26789594, 27023846]; MRPL33 (IntAct/CORUM) [PMID 14681386, 14681455, 25838379, 26789594, 27023846]; MRPL34 (IntAct/CORUM) [PMID 14681386, 14681455, 25838379, 26789594, 27023846]; MRPL35 (IntAct/CORUM) [PMID 14681386, 14681455, 25838379, 26789594, 27023846]; MRPL36 (IntAct/CORUM) [PMID 14681386, 14681455, 25838379, 26789594, 27023846]; MRPL37 (IntAct/CORUM) [PMID 14681386, 14681455, 25838379, 26789594, 27023846]; MRPL38 (IntAct/CORUM) [PMID 14681386, 14681455, 25838379, 26789594, 27023846]; MRPL39 (IntAct/CORUM) [PMID 14681386, 14681455, 25838379, 26789594, 27023846]; MRPL4 (IntAct/CORUM) [PMID 14681386, 14681455, 25838379, 26789594, 27023846]; MRPL40 (IntAct/CORUM) [PMID 14681386, 14681455, 25838379, 26789594, 27023846]; MRPL41 (IntAct/CORUM) [PMID 14681386, 14681455, 25838379, 26789594, 27023846]; MRPL42 (IntAct/CORUM) [PMID 14681386, 14681455, 25838379, 26789594, 27023846]; MRPL43 (IntAct/CORUM) [PMID 14681386, 14681455, 25838379, 26789594, 27023846]; MRPL44 (IntAct/CORUM) [PMID 14681386, 14681455, 25838379, 26789594, 27023846]; MRPL45 (IntAct/CORUM) [PMID 14681386, 14681455, 25838379, 26789594, 27023846]; MRPL46 (IntAct/CORUM) [PMID 14681386, 14681455, 25838379, 26789594, 27023846]; MRPL47 (IntAct/CORUM) [PMID 14681386, 14681455, 25838379, 26789594, 27023846]; MRPL48 (IntAct/CORUM) [PMID 14681386, 14681455, 25838379, 26789594, 27023846]; MRPL49 (IntAct/CORUM) [PMID 14681386, 14681455, 25838379, 26789594, 27023846]; MRPL50 (IntAct/CORUM) [PMID 14681386, 14681455, 25838379, 26789594, 27023846]; MRPL51 (IntAct/CORUM) [PMID 14681386, 14681455, 25838379, 26789594, 27023846]; MRPL52 (IntAct/CORUM) [PMID 14681386, 14681455, 25838379, 26789594, 27023846]; MRPL53 (IntAct/CORUM) [PMID 14681386, 14681455, 25838379, 26789594, 27023846]; MRPL54 (IntAct/CORUM) [PMID 14681386, 14681455, 25838379, 26789594, 27023846]; MRPL55 (IntAct/CORUM) [PMID 14681386, 14681455, 25838379, 26789594, 27023846].
MRPS18A is in a complex with MRPL57 (IntAct) [PMID 14681455, 25838379, 26789594, 27023846]; MRPL58 (IntAct) [PMID 14681455, 25838379, 26789594, 27023846]; MRPL9 (IntAct/CORUM) [PMID 14681386, 14681455, 25838379, 26789594, 27023846]; MRPS10 (CORUM) [PMID 14681386]; MRPS11 (CORUM) [PMID 14681386]; MRPS12 (CORUM) [PMID 14681386]; MRPS14 (CORUM) [PMID 14681386]; MRPS15 (CORUM) [PMID 14681386]; MRPS16 (CORUM) [PMID 14681386]; MRPS17 (CORUM) [PMID 14681386]; MRPS18B (CORUM) [PMID 14681386]; MRPS18C (CORUM) [PMID 14681386]; MRPS2 (CORUM) [PMID 14681386]; MRPS21 (CORUM) [PMID 14681386]; MRPS22 (CORUM) [PMID 14681386]; MRPS23 (CORUM) [PMID 14681386]; MRPS24 (CORUM) [PMID 14681386]; MRPS25 (CORUM) [PMID 14681386]; MRPS26 (CORUM) [PMID 14681386]; MRPS27 (CORUM) [PMID 14681386]; MRPS28 (CORUM) [PMID 14681386]; MRPS30 (IntAct/CORUM) [PMID 14681386, 14681455, 25838379, 26789594, 27023846]; MRPS31 (CORUM) [PMID 14681386]; MRPS33 (CORUM) [PMID 14681386]; MRPS34 (CORUM) [PMID 14681386].
MRPS18A is in a complex with MRPS35 (CORUM) [PMID 14681386]; MRPS5 (CORUM) [PMID 14681386]; MRPS6 (CORUM) [PMID 14681386]; MRPS7 (CORUM) [PMID 14681386]; MRPS9 (CORUM) [PMID 14681386].